Organism: Homo sapiens
Source: Gene Ontology annotations
Aspect: cellular component
Evidence codes: IBA biological aspect of ancestor; IDA direct assay; IEA electronic annotation; IPI physical interaction

Genes annotated directly (3):
- RINT1 (RAD50 interactor 1): part of, IDA PMID:20462495; IPI PMID:20462495; IEA; IBA
- NBAS (NBAS subunit of NRZ tethering complex): part of, IDA PMID:20462495; IPI PMID:20462495; IBA
- ZW10 (zw10 kinetochore protein): part of, IDA PMID:20462495; IPI PMID:20462495; IBA

GO term: Dsl1/NZR complex
A multisubunit tethering complex, i.e. a protein complex involved in mediating the initial interaction between vesicles and the membranes with which they fuse, that is involved in trafficking from the Golgi apparatus to the ER. In Saccharomyces cerevisiae the Dsl1p complex contains Dsl1p, Tip20p, and Sec39p.
Identifier: GO:0070939
Synonyms: Dsl1p complex; NZR complex
Parent terms: is a vesicle tethering complex; is a endoplasmic reticulum protein-containing complex
